Organism: Homo sapiens
Source: ChEA3 tissue library, urinary
Content: genes co-expressed with the factor in samples of this tissue

Co-expressed genes (300):
ZFP30, ALG10B, FZD3, DPY19L3, PANK3, ZNF529, ZNF594, ZNF776, ZNF254, CTDSPL2, MTX3, ZNF181, ZNF507, NHLRC2, ZNF461, ZNF614, ZNF790, ZNF567, ZNF780B, ZFP14, ZNF607, ZNF234, ZNF678, RBAK, ZNF772,
ZNF708, SOCS4, AQR, ZNF146, ZNF84, ZNF100, DCP2, ZNF180, ARL5B, MIER3, SMAD5, ZFYVE16, ZNF451, ZNF268, ZNF714, SMAD4, SENP6, ZNF207, ZNF45, PYGO1, MATR3, ZNF605, SPAST, ZNF551, CCNT1,
DICER1, KRR1, ZFP82, ZFX, ETNK1, ZNF286A, ZNF569, ZNF616, MGA, ZNF570, ZNF253, N4BP2, ZNF283, MRPS30, ZNF417, ZNF107, DDX52, ICE2, RP11-382A20.3, ZNF195, ZNF543, ZNF224, ANGEL2, CAND1, ZNF420,
OTUD3, ZNF227, PGGT1B, ZNF573, RLIM, ZIK1, PTAR1, ZSCAN12, LATS1, PIK3C3, ZNF33A, BMPR1A, PPP4R2, ZNF138, G2E3, SUV39H2, ZNF235, ZNF510, ZNF770, NAA16, ZNF112, ZSCAN23, CEP57L1, ZNF568, ATF7IP,
ZNF197, ZNF606, ZNF12, LCORL, PRP4K, ZKSCAN8, ZNF555, ZNF221, APPBP2, ZNF134, ABI2, ZNF566, RAB11FIP2, RIF1, G3BP1, NUFIP2, NAA25, SRSF10, RAD1, PPP1R9A, BPTF, GXYLT1, ZNF43, ZSCAN29, RCN2,
ZMYM2, SCAF11, PHF3, ZNF644, THAP12, TUT4, ZNF329, KLHL28, ZNF546, ZNF549, CMTR2, STXBP4, ZBTB10, ZNF544, MBTD1, NUP58, CEP97, MCM9, THAP5, TMEM170A, ZNF8, ZNF225, PHIP, FLVCR1, MAP4K5,
SCAI, DIS3L, ZNF681, ZYG11B, ARID2, ARPP19, XPO1, KIAA1586, CPSF2, YIPF6, ERI2, ZNF850, MIS18BP1, PCM1, GPATCH2L, ZNF28, CHML, ZNF92, USP37, RBM12B, PBRM1, FAM169A, RBM12, SLC30A6, DOP1A,
ZNF615, CDC40, ZDHHC17, GTPBP10, CBX5, LEMD3, NR2C1, PURB, HELZ, SUPT20H, TTC5, MLH3, MTMR9, SMARCAD1, ZC3H14, ACVR2B, ZBTB37, ZNF121, DCAF16, SIKE1, TOGARAM1, CEP83, ZBTB24, ZNF548, ZBTB34,
ZFP62, MED23, HACE1, ZNF140, MTMR7, GTF3C3, LIG3, SESN3, CCSAP, CCP110, ZFAND4, ZNF724, DMTF1, MCPH1, ZNF155, ZNF680, ZNF845, ZBTB35, QSER1, ZNF230, FEM1B, FAM135A, UBE2W, TMEM161B, ZNF780A,
EML4, PLEKHA8, NAALAD2, RO60, PRR14L, EDRF1, POU2F1, ZNF264, PUS7L, ZNF829, BMS1P1, GPR63, TRMT5, AKAP5, ZNF484, PEX1, S100PBP, XPO4, RGPD6, IREB2, ZNF518B, USP6NL, CCNT2, ZNF738, WRN,
ALMS1, UBN2, TMEM170B, ZC3H11A, HP1BP3, ATG14, KIAA1143, PIAS2, ZNF587B, KIF3A, FANCM, BCLAF1, RBBP4, ZNF765, SENP5, TMEM167A, ZBTB26, NAA30, PIKFYVE, ZNF17, PTCD3, EXOC5, LRRC58, SMAD9, APC,
ZNF649, PRKD3, MMS22L, RPAIN, CHM, JADE3, RBM41, ZNF875, ZNF559, TIA1, ZNF292, SLC16A10, ZNF677, MARCHF7, KLHL15, MYSM1, REV3L, NPAT, ORC2, PHF20L1, CHD1, SMC5, CILK1, TAOK1, WDR36

Transcription factor: ZNF260 (zinc finger protein 260)
